Organism: Sus scrofa
Source: Gene Ontology annotations
Aspect: biological process
Evidence codes: IEA electronic annotation

Genes annotated directly (2):
- SMAD4 (SMAD family member 4): involved in, IEA
- BMP7 (bone morphogenetic protein 7): involved in, IEA

GO term: nephrogenic mesenchyme morphogenesis
The process in which the anatomical structures of a nephrogenic mesenchymal tissue are generated and organized. Nephrogenic mesenchyme is the tissue made up of loosely connected mesenchymal cells in the nephron.
Identifier: GO:0072134
Parent terms: is a kidney mesenchyme morphogenesis; part of nephrogenic mesenchyme development
